regulation of developmental process
Xenopus laevis, Gene Ontology annotations

Any process that modulates the frequency, rate or extent of development, the biological process whose specific outcome is the progression of a multicellular organism over time from an initial condition (e.g. a zygote, or a young adult) to a later condition (e.g. a multicellular animal or an aged adult).

Identifier: GO:0050793
Parent terms: is a regulation of biological process
Regulates: regulates developmental process
Child terms with annotated genes: regulation of cell fate commitment (5); regulation of anatomical structure morphogenesis (74); regulation of development, heterochronic (1); regulation of cell differentiation (187); regulation of epidermis development (8); regulation of muscle organ development (3); regulation of developmental growth (12); negative regulation of developmental process (109); positive regulation of developmental process (121); regulation of dendritic spine development (4); regulation of neuron projection regeneration (2); regulation of kidney development (2); regulation of pronephric nephron tubule development (1); regulation of muscle tissue development (1); regulation of cell fate determination (1); regulation of multicellular organismal development (131); regulation of stem cell population maintenance (6); regulation of mesoderm development (1); regulation of anterior head development (1)
Aspect: biological process
Further genes annotated only to more specific terms: 313
Evidence codes: IEA electronic annotation; IMP mutant phenotype; ISS sequence or structural similarity

Genes annotated directly (2):
- tbx1.L (T-box 1 L homeolog): acts upstream of or within, ISS
- tbx1.S (T-box 1 S homeolog): acts upstream of or within, IMP PMID:22354841

Genes annotated directly: acts upstream of or within, IEA (27):
- acvr1.L (activin A receptor type 1 L homeolog)
- acvr1.S (activin A receptor type 1 S homeolog)
- ccn1l.L (cellular communication network factor 1 like L homeolog)
- ccn1l.S (cellular communication network factor 1 like S homeolog)
- fat4.L (FAT atypical cadherin 4 L homeolog)
- fat4.S (FAT atypical cadherin 4 S homeolog)
- fgf3.L (fibroblast growth factor 3 L homeolog)
- gnl3.L (guanine nucleotide binding protein-like 3 (nucleolar) L homeolog)
- lmo4.2.L (LIM domain only 4, gene 2 L homeolog)
- lmo4.2.S (LIM domain only 4, gene 2 S homeolog)
- lmo4.L (LIM domain only 4, gene 1 L homeolog)
- lmo4.S (LIM domain only 4, gene 1 S homeolog)
- lrrk2.L (leucine-rich repeat kinase 2 L homeolog)
- nf1.L (neurofibromin 1 L homeolog)
- nf1.S (neurofibromin 1 S homeolog)
- notch1.L (notch 1 receptor L homeolog)
- notch1.S (notch 1 receptor S homeolog)
- notch2.L (notch 2 L homeolog)
- notch2.S (notch 2 S homeolog)
- notch3.L (notch 3 L homeolog)
- shh.L (sonic hedgehog L homeolog)
- shh.S (sonic hedgehog S homeolog)
- sirt1.L (sirtuin 1 L homeolog)
- sirt1.S (sirtuin 1 S homeolog)
- srpk2l.L (tyrosine-protein kinase SRK2-like L homeolog)
- vps35.L (VPS35 retromer complex component L homeolog)
- vps35.S (VPS35 retromer complex component S homeolog)
